# Intellectual disability-epilepsy-extrapyramidal syndrome ORPHA:468620

Organism: Homo sapiens
Source: Enrichr library Orphanet Augmented 2021
Set type: genes associated with a disease
Resource: http://www.orphadata.org/

Genes (101):
ABHD17A, ABHD8, ACAP3, AJM1, ANKRD13B, APC2, ARHGAP33, ATP13A2, B3GAT3, BAP1, BOP1, BRF1, BTBD2, CALM3, CCDC106, CCDC124, CRTC1, CSNK1G2, CTBP1, DCTN1, DEAF1, DHX30, EHMT2, EVI5L, FAAP100,
FAM171A2, FBXL19, FLYWCH1, FZR1, GIT1, GPSM1, GTF2F1, GTPBP6, H1-10, HRAS, INPP5E, INTS1, IRF2BP1, KATNB1, KLC2, KLHDC3, LONP1, LRRC14, MAP1S, MAP2K2, MAP3K10, MAZ, MBD3, MED16, MIB2,
MLLT1, MLST8, MZT2B, NAT14, NCDN, NELFA, NELFB, NSMF, PACS2, PIGQ, PIN1, PIP5K1C, PKN1, POLRMT, PPP2R1A, PSD, PTDSS2, PTOV1, RAB3A, RAB40C, RABL6, RANGAP1, REXO1, RFNG, RNF126,
RNF187, RNF220, SBF1, SF3A2, SGTA, SLC25A22, SOX12, SSBP4, STK25, STRN4, TCEA2, TELO2, THOP1, TMEM259, UBE2M, UBE2O, USP11, VPS4A, VPS51, WDR24, WIZ, ZBTB45, ZDHHC8, ZFTRAF1, ZNF775,
ZNF777
